Organism: Mus musculus
Source: Mouse Genome Informatics, Mammalian Phenotype annotations of single-gene genotypes

Genes whose perturbation gives this phenotype (5):
- Cdh5 (cadherin 5): Cdh5<tm3(Cdh5/Ctnna1)Dvst>/Cdh5<tm3(Cdh5/Ctnna1)Dvst> PMID:24567373
- Cyp26b1 (cytochrome P450, family 26, subfamily b, polypeptide 1): Cyp26b1<tm1Hmd>/Cyp26b1<tm1Hmd> PMID:24361262
- Nrp2 (neuropilin 2): Nrp2<tm1.2Mom>/Nrp2<tm1.2Mom> PMID:26319580
- Plxna1 (plexin A1): Plxna1<tm1Tmj>/Plxna1<tm1Tmj> PMID:26319580
- Sema3f (sema domain, immunoglobulin domain (Ig), short basic domain, secreted, (semaphorin) 3F): Sema3f<tm1.2Ddg>/Sema3f<tm1.2Ddg> PMID:26319580

Further genes annotated to more specific terms (3):
- Clec1b (C-type lectin domain family 1, member b)
- Prox1 (prospero homeobox 1)
- Syk (spleen tyrosine kinase)

Phenotype: abnormal lymphatic vessel endothelial cell morphology
any structural anomaly of the cells that line the lymphatic vessels
Identifier: MP:0010197
Parent terms: is a abnormal lymphatic vessel endothelium morphology
Child terms with annotated genes: decreased lymphatic vessel endothelial cell number (3)
